ZNF367 (zinc finger protein 367)
Homo sapiens, ChEA3 tissue library, endocrine glands

Content: genes co-expressed with the factor in samples of this tissue

Co-expressed genes (300):
EZH2, DTL, ATAD2, SHOX2, MCM7, ZNF887P, SOCS4, RBL1, HASPIN, NCR3LG1, E2F1, CDC25A, MAGEA12, YWHAG, MCM10, PVR, NUP58, RBM24, HACD2, CFHR3, CDK2, GPR3, CSAG1, FAM111B, RP11-1070B7.2,
ONECUT2, GPNMB, AC004980.10, MAGEC2, AMD1, ULBP3, C4orf46, DYRK3, RP4-814D15.1, HELLS, RCOR1, RAB8B, GNG12, AC073091.2, THAP12P3, HDGFL1, RALGAPA1P1, TFRC, MAGEA2B, CTD-2561J22.2, SGPP1, NCAPG2, ZNF680P1, CDC6, RP11-330M2.4,
BAZ1B, KRT18P54, ZBTB11, RP11-30H9.1, SUCLA2P2, TET1P1, MAGEA1, RP11-272L13.4, ODC1, RP11-959I15.1, PTGS2, NUP153, VCX3A, PNP, MTND4P32, MAGEA2, MTPN, PAGE2, TAF9, YES1, PPM1AP1, FANCB, WDR76, ZNF625-ZNF20, OR2L1P,
YBX1, ZNF844, MYH13, IFRD1, ZNF441, CCNE2, RRN3, FANCA, RHOQP1, XRCC3, VGF, ZNF35, ZNF433, DUTP2, ZNF695, FERMT2, PAICSP1, VDAC1P12, VMA21, VCX3B, RP11-403B2.10, CEND1, TICRR, PTGER2, ERCC6L,
KIF24, RPL21P121, RP11-753G20.2, ARL5B, HMGB1P14, TUBA1B, NEU1, CYCS, MTND5P26, LAMP2, RP3-407E4.4, SLC19A2, HEPACAM2, RRAGD, RP3-406C18.2, HRK, GCNT1P2, CXADR, WDR49, ZNF878, RHEB, MAGEA3, MKLN1, SRPK2, MEX3D,
USP1, CD70, CSAG4, C9orf153, HIF1A, SET, ZNF473, CTBP2P8, OCLM, CHD1, TLCD3A, TUBB2A, CH507-236L23.2, CH507-338C24.2, DONSON, CHAF1A, ALYREF, NUFIP2, SLC6A8, NAMPTP1, SAR1A, SCML1, LIN54, OR2W6P, KPNA4,
SLC39A14, XRCC2, HES4, CTDSPL2, WNT16, RPRD1B, GAS2L3, URB2, FRAT2, ZNF44, KIRREL1, PLK4, ISL2, INSYN2A, TMEM38B, CDC42, RASAL2, SEPTIN7P6, E2F3, C2orf66, MASTL, RAD17P2, STRIP2, ATP6V1D, USP36,
SERPINB2, MAGEA9B, CTC-429C10.7, RP11-235P11.1, DDX20, ZNF443, CABLES2, CTD-2540L5.9, SDCBP, SLC25A1P5, RAD18, PRL, DNA2, BATF3, PAGE5, LRRC66, RPL23AP30, M6PR, PLEKHF2, AC002075.3, PPP1R15A, ZNF146, NDUFB8P1, PDE12, ORC1,
CTD-2114J12.1, KRTAP19-1, RP11-225N10.3, ELL, SLC16A1, EIF4A2P2, MMP16, COX6A1P2, HOXA11, ZNF398, RLF, ARL13B, KLHL15, OTOGL, RBM27, HAUS2, LCORL, DSCR4, TOR1B, MDFIC, PAQR3, MTATP6P19, CENPQ, RP1-106C24.1, ARRDC4,
GARRE1, ATAD5, FBXO33, PTBP3, B3GNT5, ZFYVE1, RP11-39C10.1, ARHGAP5, LBP, NPAT, PEX13, PVRIG2P, TYW1B, HIGD2B, KCTD7, ZNF627, CRYZP1, TWSG1, EREG, GLULP6, EIF5A2, PSMD8, EGFL6, AC009022.1, OR2B2,
CELF1, CTD-2666L21.2, KLHL26, RP11-272L13.2, ETF1, RPL7AP65, GAPVD1, TMPOP2, MAD2L2, RAD51AP1, CENPM, CBL, TRMT61A, CTB-152G17.5, ZBTB9, RP11-173G21.1, RP11-575G13.2, ZBTB34, RP11-673E1.3, OVOL3, CDH24, SLBP, CTD-2269E23.2, CEP152, BAG4,
ILRUN, CDKN2AIP, CXCL2, NXPH2, ATG4D, ZNF317, PI4K2A, ZNF700, POLA1, EXO1, RFLNB, GUCY2F, KCTD9, AL022344.2, OR52E5, DNTTIP2, TRIM9, MAGEA5P, PSEN1, TIPARP, RBM15, NEMP1, CDKN2A, SPAG5, EPHA5
